# Hif1an (hypoxia-inducible factor 1, alpha subunit inhibitor)

Organism: Mus musculus
Source: RegNetwork

Targets (4):
Myocd Hif1a Vhl Nfe2
